Inh L1-2 VIP HTR3A - Brain
Homo sapiens, Enrichr library HuBMAP ASCTplusB augmented 2022

Set type: marker genes of a cell type
Resource: https://hubmapconsortium.github.io/ccf-asct-reporter/

Genes (102):
- TAC1 (tachykinin precursor 1)
- KNCN (kinocilin)
- C11orf97 (chromosome 11 open reading frame 97)
- PDYN (prodynorphin)
- UBXN10 (UBX domain protein 10)
- CFAP52 (cilia and flagella associated protein 52)
- NPY5R (neuropeptide Y receptor Y5)
- PNMA5 (PNMA family member 5)
- TDRD5 (tudor domain containing 5)
- CDH9 (cadherin 9)
- NGEF (neuronal guanine nucleotide exchange factor)
- STYK1 (STY kinase 1)
- TRIM54 (tripartite motif containing 54)
- HTR6 (5-hydroxytryptamine receptor 6)
- CRYM (crystallin mu)
- MS4A8 (membrane spanning 4-domains A8)
- PDE2A (phosphodiesterase 2A)
- WIF1 (Wnt inhibitory factor 1)
- RXRG (retinoid X receptor gamma)
- PAK1 (p21 (RAC1) activated kinase 1)
- FAM81A (family with sequence similarity 81 member A)
- KCNG3 (potassium voltage-gated channel modifier subfamily G member 3)
- CNGB1 (cyclic nucleotide gated channel subunit beta 1)
- SERTM1 (serine rich and transmembrane domain containing 1)
- KCNJ4 (potassium inwardly rectifying channel subfamily J member 4)
- CYP2C8 (cytochrome P450 family 2 subfamily C member 8)
- HS3ST2 (heparan sulfate-glucosamine 3-sulfotransferase 2)
- ABCG8 (ATP binding cassette subfamily G member 8)
- C1QL2 (complement C1q like 2)
- SDR16C5 (short chain dehydrogenase/reductase family 16C member 5)
- GRP (gastrin releasing peptide)
- CAMK1G (calcium/calmodulin dependent protein kinase IG)
- TAC3 (tachykinin precursor 3)
- TESC (tescalcin)
- MAN1A2P1 (mannosidase alpha class 1A member 2 pseudogene 1)
- NECAB2 (N-terminal EF-hand calcium binding protein 2)
- ADAMTS8 (ADAM metallopeptidase with thrombospondin type 1 motif 8)
- SSTR4 (somatostatin receptor 4)
- CPO (carboxypeptidase O)
- KCNH4 (potassium voltage-gated channel subfamily H member 4)
- MATK (megakaryocyte-associated tyrosine kinase)
- LHX6 (LIM homeobox 6)
- LOC105373642
- ST6GALNAC5 (ST6 N-acetylgalactosaminide alpha-2,6-sialyltransferase 5)
- LRRC10B (leucine rich repeat containing 10B)
- THEM5 (thioesterase superfamily member 5)
- ANKRD24 (ankyrin repeat domain 24)
- VSTM5 (V-set and transmembrane domain containing 5)
- DRD1 (dopamine receptor D1)
- IL12RB2 (interleukin 12 receptor subunit beta 2)
- CCKBR (cholecystokinin B receptor)
- RBP4 (retinol binding protein 4)
- PKD2L1 (polycystin 2 like 1, transient receptor potential cation channel)
- KIF17 (kinesin family member 17)
- RP11-554D14.4
- RASGEF1A (RasGEF domain family member 1A)
- EPHA10 (EPH receptor A10)
- ARHGAP44 (Rho GTPase activating protein 44)
- DDN (dendrin)
- SLC38A8 (solute carrier family 38 member 8)
- GDA (guanine deaminase)
- SFTPD (surfactant protein D)
- TBC1D26 (TBC1 domain family member 26)
- GALNTL5 (polypeptide N-acetylgalactosaminyltransferase like 5)
- KCNN1 (potassium calcium-activated channel subfamily N member 1)
- HTR3A (5-hydroxytryptamine receptor 3A)
- ANO3 (anoctamin 3)
- SLC27A2 (solute carrier family 27 member 2)
- LYZL4 (lysozyme like 4)
- RP11-486O13.5
- POU2AF3 (POU class 2 homeobox associating factor 3)
- GNAL (G protein subunit alpha L)
- OR14I1 (olfactory receptor family 14 subfamily I member 1)
- RPSAP69 (ribosomal protein SA pseudogene 69)
- PLAAT5 (phospholipase A and acyltransferase 5)
- STOX1 (storkhead box 1)
- OCA2 (OCA2 melanosomal transmembrane protein)
- OLFM4 (olfactomedin 4)
- GPR6 (G protein-coupled receptor 6)
- CYP4X1 (cytochrome P450 family 4 subfamily X member 1)
- NPY (neuropeptide Y)
- CACNA1S (calcium voltage-gated channel subunit alpha1 S)
- SPEF1 (sperm flagellar and cilia associated 1)
- WNT10B (Wnt family member 10B)
- RP11-554D14.2
- MC4R (melanocortin 4 receptor)
- LL0XNC01-16G2.1
- SOWAHB (sosondowah ankyrin repeat domain family member B)
- IL36R (interleukin 36 receptor)
- UMODL1 (uromodulin like 1)
- GUCA1A (guanylate cyclase activator 1A)
- GAS2L2 (growth arrest specific 2 like 2)
- CHRM4 (cholinergic receptor muscarinic 4)
- DCLK3 (doublecortin like kinase 3)
- OPRK1 (opioid receptor kappa 1)
- KLK5 (kallikrein related peptidase 5)
- CORT (cortistatin)
- MCHR2 (melanin concentrating hormone receptor 2)
- SSTR3 (somatostatin receptor 3)
- RASAL1 (RAS protein activator like 1)
- DRD5 (dopamine receptor D5)
- WNT1 (Wnt family member 1)
